developmental and epileptic encephalopathy 25
Danio rerio, Alliance of Genome Resources disease annotations

A developmental and epileptic encephalopathy characterized by onset in early infancy of refractory seizures, global developmental delay with intellectual disability, persistent neurologic symptoms, and dental anomalies that has material basis in homozygous or compound heterozygous mutation in the SLC13A5 gene on chromosome 17p13.

Identifier: DOID:0080453
Synonyms: DEE25; developmental and epileptic encephalopathy 25 with amelogenesis imperfecta; early infantile epileptic encephalopathy 25; early infantile epileptic encephalopathy 25 with amelogenesis imperfecta; EIEE25; SLC13A5 citrate transporter disorder
Parent terms: is a early infantile epileptic encephalopathy; is a autosomal recessive disease; is a developmental and epileptic encephalopathy
Evidence codes: IEA electronic annotation

Associated genes (2):
- slc13a5a (solute carrier family 13 member 5a): implicated via orthology, IEA based on SLC13A5 (Hsa)
- slc13a5b (solute carrier family 13 member 5b): implicated via orthology, IEA based on SLC13A5 (Hsa)
